Organism: Sus scrofa
Source: Gene Ontology annotations
Aspect: cellular component
Evidence codes: IEA electronic annotation

Genes annotated directly (3):
- BMS1 (BMS1 ribosome biogenesis factor): part of, IEA
- IMP3 (IMP U3 small nucleolar ribonucleoprotein 3): part of, IEA
- IMP4 (IMP U3 small nucleolar ribonucleoprotein 4): part of, IEA

Further genes annotated to more specific terms (95):
- F1SUY3
- RRP36 (ribosomal RNA processing 36)
- WDR75 (WD repeat domain 75)
- WDR43 (WD repeat domain 43)
- PNO1 (partner of NOB1 homolog)
- UTP23 (UTP23 small subunit processome component)
- NOB1 (NIN1 (RPN12) binding protein 1 homolog)
- FSAF1 (40S small subunit processome assembly factor 1)
- NGDN (neuroguidin)
- RPS13 (ribosomal protein S13)
- DCAF13 (DDB1 and CUL4 associated factor 13)
- RPS17 (ribosomal protein S17)
- A0A8W4FC26
- NOP58 (NOP58 ribonucleoprotein)
- NSA2 (NSA2 ribosome biogenesis factor)
- MRTO4 (MRT4 homolog, ribosome maturation factor)
- WDR74 (WD repeat domain 74)
- DHX37 (DEAH-box helicase 37)
- RIOK1 (RIO kinase 1)
- EBNA1BP2 (EBNA1 binding protein 2)
- RRP1B (ribosomal RNA processing 1B)
- TSR1 (TSR1 ribosome maturation factor)
- UTP11 (UTP11 small subunit processome component)
- RPS14 (ribosomal protein S14)
- A0A8D1HCE4
- RPS11 (ribosomal protein S11)
- DDX54 (DEAD-box helicase 54)
- SRFBP1 (serum response factor binding protein 1)
- LTV1 (LTV1 ribosome biogenesis factor)
- RPS7 (ribosomal protein S7)
- RPS8 (ribosomal protein S8)
- UTP3 (UTP3 small subunit processome component)
- A0A287AJR4
- WDR36 (WD repeat domain 36)
- UTP20 (UTP20 small subunit processome component)
- NOL10 (nucleolar protein 10)
- RPS27A (ribosomal protein S27a)
- NOL6 (nucleolar protein 6)
- WDR12 (WD repeat domain 12)
- NOP14 (NOP14 nucleolar protein)
- NOC4L (nucleolar complex associated 4 homolog)
- RPS4X (ribosomal protein S4 X-linked)
- NOP56 (NOP56 ribonucleoprotein)
- XRCC5 (X-ray repair cross complementing 5)
- PRKDC (protein kinase, DNA-activated, catalytic subunit)
- PERM1 (PPARGC1 and ESRR induced regulator, muscle 1)
- FBLL1 (fibrillarin like rRNA 2'-O-methyltransferase 1)
- PWP2 (PWP2 small subunit processome component)
- UTP14A (UTP14A small subunit processome component)
- FTSJ3 (FtsJ RNA 2'-O-methyltransferase 3)
- RPS19BP1 (ribosomal protein S19 binding protein 1)
- ZNF622 (zinc finger protein 622)
- HEATR1 (HEAT repeat containing 1)
- AATF (apoptosis antagonizing transcription factor)
- SLX9 (SLX9 ribosome biogenesis factor)
- RPS16 (ribosomal protein S16)
- RPS23 (ribosomal protein S23)
- KRR1 (KRR1 small subunit processome component homolog)
- UTP4 (UTP4 small subunit processome component)
- RRS1 (ribosome biogenesis regulator 1 homolog)
- UTP25 (UTP25 small subunit processome component)
- MAK16 (MAK16 homolog)
- PES1 (pescadillo ribosomal biogenesis factor 1)
- WDR3 (WD repeat domain 3)
- UTP18 (UTP18 small subunit processome component)
- RRP7A (ribosomal RNA processing 7 homolog A)
- PPAN (peter pan homolog)
- RPF1 (ribosome production factor 1 homolog)
- RRP9 (ribosomal RNA processing 9, U3 small nucleolar RNA binding protein)
- RRP1 (ribosomal RNA processing 1)
- RPS3A (ribosomal protein S3A)
- A0A287ARH8
- NOL7 (nucleolar protein 7)
- RIOK3 (RIO kinase 3)
- FCF1 (FCF1 rRNA-processing protein)
- BYSL (bystin like)
- TBL3 (transducin beta like 3)
- EMG1 (EMG1 N1-specific pseudouridine methyltransferase)
- NAT10 (N-acetyltransferase 10)
- DNTTIP2 (deoxynucleotidyltransferase terminal interacting protein 2)
- WDR46 (WD repeat domain 46)
- RPS28 (ribosomal protein S28)
- RPS19 (ribosomal protein S19)
- RPS15A (ribosomal protein S15a)
- KRI1 (KRI1 homolog)
- BOP1 (BOP1 ribosomal biogenesis factor)
- NIP7 (nucleolar pre-rRNA processing protein NIP7)
- RPS9 (ribosomal protein S9)
- NOP9 (NOP9 nucleolar protein)
- PDCD11 (programmed cell death 11)
- FBL (fibrillarin)
- UTP6 (UTP6 small subunit processome component)
- UTP15 (UTP15 small subunit processome component)
- RPS12 (ribosomal protein S12)
- MPHOSPH10 (M-phase phosphoprotein 10)

GO term: preribosome
Any complex of pre-rRNAs, ribosomal proteins, and associated proteins formed during ribosome biogenesis.
Identifier: GO:0030684
Parent terms: is a ribonucleoprotein complex
Child terms with annotated genes: 90S preribosome (26); preribosome, large subunit precursor (17); preribosome, small subunit precursor (12); small-subunit processome (68)
